# wound healing, spreading of epidermal cells

Organism: Macaca mulatta
Source: Gene Ontology annotations
Aspect: biological process
Evidence codes: IBA biological aspect of ancestor; IEA electronic annotation

The migration of an epidermal cell along or through a wound gap that contributes to the reestablishment of a continuous epidermis.

Genes annotated directly (3):
- ARHGAP24 (Rho GTPase activating protein 24): involved in, IBA
- LRG1 (leucine rich alpha-2-glycoprotein 1): involved in, IBA
- PLET1 (placenta expressed transcript 1): involved in, IBA

Genes annotated directly: involved in, IEA (7):
ACVRL1, ADAM17, COL5A1, HBEGF, ITGA5, MMP12, WNT7A

Identifier: GO:0035313
Parent terms: is a wound healing, spreading of cells
